# Time spent outdoors in summer 1050

Organism: Homo sapiens
Source: Enrichr library UK Biobank GWAS v1
Set type: genes mapped to variants associated with a trait
Resource: https://www.ukbiobank.ac.uk/tag/gwas/

Genes (40):
- TCF4 (transcription factor 4)
- BRINP1 (BMP/retinoic acid inducible neural specific 1)
- TBC1D22A (TBC1 domain family member 22A)
- USP4 (ubiquitin specific peptidase 4)
- DNAJC19 (DnaJ heat shock protein family (Hsp40) member C19)
- CACNA1I (calcium voltage-gated channel subunit alpha1 I)
- CYRIB (CYFIP related Rac1 interactor B)
- POU3F2 (POU class 3 homeobox 2)
- MAML3 (mastermind like transcriptional coactivator 3)
- CAMKV (CaM kinase like vesicle associated)
- KATNAL1 (katanin catalytic subunit A1 like 1)
- KCNA4 (potassium voltage-gated channel subfamily A member 4)
- RAB13 (RAB13, member RAS oncogene family)
- FUBP1 (far upstream element binding protein 1)
- PAX4 (paired box 4)
- CADM2 (cell adhesion molecule 2)
- METTL15 (methyltransferase 15, mitochondrial 12S rRNA N4-cytidine)
- FGF8 (fibroblast growth factor 8)
- EFL1 (elongation factor like GTPase 1)
- KIF21B (kinesin family member 21B)
- MMS22L (MMS22 like, DNA repair protein)
- TMEM182 (transmembrane protein 182)
- CEP57 (centrosomal protein 57)
- ELAVL2 (ELAV like RNA binding protein 2)
- TMEM200C (transmembrane protein 200C)
- CCDC171 (coiled-coil domain containing 171)
- HNRNPD (heterogeneous nuclear ribonucleoprotein D)
- DPYD (dihydropyrimidine dehydrogenase)
- IST1 (IST1 factor associated with ESCRT-III)
- KLF9 (KLF transcription factor 9)
- TET2 (tet methylcytosine dioxygenase 2)
- RANGAP1 (Ran GTPase activating protein 1)
- NEGR1 (neuronal growth regulator 1)
- BCL11A (BCL11 transcription factor A)
- PLCL1 (phospholipase C like 1 (inactive))
- KDM4C (lysine demethylase 4C)
- H2BC5 (H2B clustered histone 5)
- H3C8 (H3 clustered histone 8)
- SGF29 (SAGA complex associated factor 29)
- DEF8 (differentially expressed in FDCP 8 homolog)
